Organism: Aspergillus nidulans FGSC A4
Source: Gene Ontology annotations
Aspect: biological process
Evidence codes: IEA electronic annotation

Genes annotated directly (1):
- ANIA_03059 (protein pgmA): involved in, IEA

Further genes annotated to more specific terms (2):
ANIA_02875 ANIA_06037

GO term: glucose catabolic process
The chemical reactions and pathways resulting in the breakdown of glucose, the aldohexose gluco-hexose.
Identifier: GO:0006007
Synonyms: glucose breakdown; glucose catabolism; glucose degradation
Parent terms: is a glucose metabolic process; is a hexose catabolic process
Child terms with annotated genes: canonical glycolysis (2)
